Organism: Homo sapiens
Source: miEAA, miRTarBase mature

microRNAs (30):
hsa-miR-6861-5p, hsa-miR-1298-3p, hsa-miR-539-5p, hsa-miR-629-5p, hsa-miR-92a-3p, hsa-miR-500a-3p, hsa-miR-363-3p, hsa-miR-650, hsa-miR-548as-3p, hsa-miR-25-3p, hsa-miR-92b-3p, hsa-miR-570-3p, hsa-miR-2467-3p, hsa-miR-4537, hsa-miR-4695-5p, hsa-miR-6840-3p, hsa-miR-6086, hsa-miR-4257, hsa-miR-6839-3p, hsa-miR-6776-5p, hsa-miR-32-5p, hsa-miR-377-5p, hsa-miR-1910-3p, hsa-miR-665, hsa-miR-1827,
hsa-miR-4746-3p, hsa-miR-6511a-5p, hsa-miR-5186, hsa-miR-367-3p, hsa-miR-3612

microRNA set: OR2A4
